20166207-Table6
Homo sapiens, Harmonizome dataset GeneSigDB Published Gene Signatures

Study: PMID:20166207
Link: http://genesigdb.org/genesigdb/signaturedetail.jsp?signatureId=20166207-Table6
Set type: PubMedID
Association: gene-PubMedID associations by PubMedID of publication reporting gene signature
Measurement: association by data aggregation

Genes (73):
ARID1B, MCL1, GSK3B, ITGA4, FRZB, WNT3, CX3CR1, RELB, TGFB1, TLE5, BCL2, CCR5, IL13RA1, EDN1, PPARD, VEGFB, IL6R, CSNK1A1, LRP5L, WNT1, FAS, IL12A, ITGAV, ITGA5, ITGA6,
FLT1, SMAD3, DACT1, LAMC3, TNFSF10, FZD2, WNT16, COL9A2, SMARCB1, FGFR4, TLE2, ANGPT1, NUMB, COL19A1, NOTCH4, ATF1, HELLS, LAMA5, IL4, CASP10, SMAD1, ACTN1, EPAS1, FGF2, CCL27,
CCR1, TNFRSF1A, ADAM10, PXN, VCL, WNT10A, ACKR4, NOTCH2, SMARCD2, CCL2, TGFB1I1, IL7, PSEN1, APAF1, CCR2, COL9A3, HOXB7, SMARCD3, CTBP2, IL15, TLE1, JAG1, ACTN2
